Organism: Homo sapiens
Source: miEAA, NPInter mature

microRNAs (1):
hsa-miR-133b

microRNA set: RP5-1120P11.3
